PRDM7 (Homo sapiens): relations recorded in curated interaction databases

PRDM7 interacts with BIRC3 (BioGRID) [PMID 30948266]; CFL2 (IntAct/BioGRID) [PMID 24981860]; FHL3 (IntAct/BioGRID) [PMID 24981860]; GRHPR (IntAct/BioGRID) [PMID 24981860]; NUP54 (IntAct/BioGRID) [PMID 30021884]; RPS27A (IntAct/BioGRID) [PMID 24981860]; SNRPD2 (IntAct/BioGRID) [PMID 24981860]; SPIN2A (IntAct/BioGRID) [PMID 24981860]; SPIN3 (IntAct/BioGRID) [PMID 24981860]; TRAF1 (IntAct/BioGRID) [PMID 25416956]; TUBB2B (BioGRID) [PMID 33961781]; TUBB3 (HPRD) [PMID 16169070].